GO term: polyamine metabolic process
Species: Aspergillus nidulans FGSC A4
Database: Gene Ontology annotations
Description: The chemical reactions and pathways involving polyamines, any organic compound containing two or more amino groups.
Identifier: GO:0006595
Synonyms: polyamine metabolism
Parent terms: is a biogenic amine metabolic process
Child terms with annotated genes: polyamine biosynthetic process (5); polyamine catabolic process (4); spermidine metabolic process (3); putrescine metabolic process (3)
Aspect: biological process
Evidence codes: IEA electronic annotation

Genes annotated directly (1):
- ANIA_00687 (spermidine synthase): involved in, IEA

Further genes annotated to more specific terms (9):
ANIA_03846 ANIA_04126 ANIA_06869 ANIA_07669 ANIA_01689 ANIA_08075 ANIA_08231 ANIA_09034 ANIA_06658
